Human immunodeficiency virus Adenovector Ad35 (HIV Ad35)
Therapeutic Target Database, clinical trial target



Drugs by highest clinical status
Phase 2: VRC-HIVDNA016-00-VP
